Organism: Sus scrofa
Source: Gene Ontology annotations
Aspect: biological process
Evidence codes: IEA electronic annotation

Genes annotated directly: involved in, IEA (4):
BRF1, BRF2, GTF2B, NFKBIZ

Further genes annotated to more specific terms (32):
- A0A286ZYL9
- A0A286ZZK3
- A0A287ARI6
- A0A287B4W4
- A0A8W4FA63
- A0A8W4FLZ6
- BDP1 (B double prime 1, subunit of RNA polymerase III transcription initiation factor IIIB)
- DR1 (down-regulator of transcription 1)
- ESR1 (estrogen receptor 1)
- F1STP6
- GTF2E1 (general transcription factor IIE subunit 1)
- GTF2E2 (general transcription factor IIE subunit 2)
- POLR1E (RNA polymerase I subunit E)
- RRN3 (RRN3 homolog, RNA polymerase I transcription factor)
- SMARCA4 (SWI/SNF related, matrix associated, actin dependent regulator of chromatin, subfamily a, member 4)
- SMARCB1 (SWI/SNF related, matrix associated, actin dependent regulator of chromatin, subfamily b, member 1)
- TAF10 (TATA-box binding protein associated factor 10)
- TAF11 (TATA-box binding protein associated factor 11)
- TAF12 (TATA-box binding protein associated factor 12)
- TAF13 (TATA-box binding protein associated factor 13)
- TAF1B (TATA-box binding protein associated factor, RNA polymerase I subunit B)
- TAF1C (TATA-box binding protein associated factor, RNA polymerase I subunit C)
- TAF2 (TATA-box binding protein associated factor 2)
- TAF3 (TATA-box binding protein associated factor 3)
- TAF4 (TATA-box binding protein associated factor 4)
- TAF5 (TATA-box binding protein associated factor 5)
- TAF6 (TATA-box binding protein associated factor 6)
- TAF6L (TATA-box binding protein associated factor 6 like)
- TAF7 (TATA-box binding protein associated factor 7)
- TAF7L (TATA-box binding protein associated factor 7 like)
- TAF8 (TATA-box binding protein associated factor 8)
- TAF9 (TATA-box binding protein associated factor 9)

GO term: transcription preinitiation complex assembly
The formation of a large multiprotein-DNA complex that self-assembles on gene promoter through the sequential recruitment of the general initiation factors that compose the preinitiation complex (PIC). The PIC engages the RNA polymerase on its DNA template strand and sparks polymerization of the first few RNA nucleotides.
Identifier: GO:0070897
Synonyms: DNA-dependent transcriptional preinitiation complex assembly; DNA-templated transcriptional preinitiation complex assembly
Parent terms: is a protein-DNA complex assembly; part of DNA-templated transcription initiation
Child terms with annotated genes: RNA polymerase I preinitiation complex assembly (8); RNA polymerase II preinitiation complex assembly (24); RNA polymerase III preinitiation complex assembly (1)
